GO term: regulation of oligodendrocyte differentiation
Species: Homo sapiens
Database: Gene Ontology annotations
Description: Any process that modulates the frequency, rate or extent of oligodendrocyte differentiation.
Identifier: GO:0048713
Parent terms: is a regulation of glial cell differentiation
Regulates: regulates oligodendrocyte differentiation
Child terms with annotated genes: positive regulation of oligodendrocyte differentiation (14); negative regulation of oligodendrocyte differentiation (8)
Aspect: biological process
Evidence codes: IEA electronic annotation; ISS sequence or structural similarity

Genes annotated directly (1):
- DUSP15 (dual specificity phosphatase 15): involved in, IEA

Genes annotated directly: involved in, ISS; IEA (4):
OPALIN SOX1 SLC45A3 TNFRSF21

Further genes annotated to more specific terms (22):
- PTN (pleiotrophin)
- MYRF (myelin regulatory factor)
- CLCN2 (chloride voltage-gated channel 2)
- ZNF365 (zinc finger protein 365)
- NOTCH1 (notch receptor 1)
- TENM4 (teneurin transmembrane protein 4)
- DUSP10 (dual specificity phosphatase 10)
- MDK (midkine)
- DRD3 (dopamine receptor D3)
- IL34 (interleukin 34)
- HES1 (hes family bHLH transcription factor 1)
- HES5 (hes family bHLH transcription factor 5)
- DAG1 (dystroglycan 1)
- TMEM98 (transmembrane protein 98)
- QKI (QKI, KH domain containing RNA binding)
- ZNF488 (zinc finger protein 488)
- PTPRZ1 (protein tyrosine phosphatase receptor type Z1)
- NF1 (neurofibromin 1)
- PRMT5 (protein arginine methyltransferase 5)
- DAAM2 (dishevelled associated activator of morphogenesis 2)
- TNFRSF1B (TNF receptor superfamily member 1B)
- CXCR4 (C-X-C motif chemokine receptor 4)
